# hyperimmunoglobulinemia D periodic fever syndrome

Organism: Rattus norvegicus
Source: Alliance of Genome Resources disease annotations
Evidence codes: IEA electronic annotation

A hyperimmunoglobulin syndrome that is characterized as periodic fever from early infancy accompanied by elevated serum C-reactive protein and that has material basis in homozygous or compound heterozygous mutation in the gene encoding mevalonate kinase (MVK) on chromosome 12q24.

Associated genes (1):
- Mvk (mevalonate kinase): implicated via orthology, IEA based on MVK (Hsa), Mvk (Mmu)

Identifier: DOID:0081450
Synonyms: hyper IgD syndrome; hyper IgD syndromes; HYPERIMMUNOGLOBULIN D WITH PERIODIC FEVER; hyperimmunoglobulinemia D; hyperimmunoglobulinemia D and periodic fever syndrome; periodic fever, Dutch type
Parent terms: is a hyperimmunoglobulin syndrome
